Curated gene-disease associations, Comparative Toxicogenomics Database
Organism: Homo sapiens

Maxillofacial Abnormalities: MTHFR (PMID 16832597)
McKusick Kaufman syndrome: MKKS (OMIM 236700)
Meacham Winn Culler syndrome: WT1 (OMIM 608978)
Measles: CD46 (PMID 8402913)
Meckel Syndrome, Type 4: CEP290 (OMIM 611134)
Meckel Syndrome, Type 5: RPGRIP1L (OMIM 611561)
Meckel Syndrome, Type 6: CC2D2A (OMIM 612284)
Meckel syndrome type 1: MKS1 (OMIM 249000)
Meckel syndrome type 2: TMEM216 (OMIM 603194)
Meckel syndrome type 3: TMEM67 (OMIM 607361)
Meconium Ileus: GUCY2C (OMIM 614665)
Mediastinal Neoplasms: JAK3 (PMID 24837469); PTPN1 (PMID 24531327)
Medium chain acyl CoA dehydrogenase deficiency: ACADM (OMIM 201450)
Medullary cystic kidney disease 1: MUC1 (PMID 23396133)
Megacolon: SLC8A1 (PMID 15185227, 17560225)
Megacystis microcolon intestinal hypoperistalsis syndrome: ACTG2 (PMID 24337657, 24676022)
Megaepiphyseal dwarfism: COL11A2 (PMID 16637051); COL2A1 (PMID 16189708)
Megalencephalic leukoencephalopathy with subcortical cysts: HEPACAM (OMIM 604004, 613925); MLC1 (PMID 11254442)
Megalencephaly: CCND2 (PMID 29642246); CHD8 (PMID 24998929, 30670789)
Megaloblastic Anemia due to Dihydrofolate Reductase Deficiency: DHFR (OMIM 613839)
Megalocornea: CHRDL1 (OMIM 309300)
Megalocytic interstitial nephritis: FAN1 (PMID 22772369)
Melanocytic nevus syndrome, congenital: HRAS (OMIM 137550); NRAS (OMIM 137550)
Melanoma astrocytoma syndrome: CDKN2A (OMIM 155755)
Melanoma, Amelanotic: IFNB1 (PMID 15990972)
Melanoma-Pancreatic Cancer Syndrome: CDKN2A (OMIM 606719)
Melanosis: ALDH2 (PMID 30721697)
Melioidosis: TLR5 (OMIM 615557)
Melorheostosis: MAP2K1 (OMIM 155950)
Meningism: IFNA2 (PMID 15951019)
Meningitis: C8A (PMID 9759902); C8B (PMID 8098723); CRP (PMID 14513990)
Meningitis, Aseptic: ALB (PMID 5108595, 5109917, 5536438); IL6 (PMID 10888991)
Meningitis, Meningococcal: C9 (PMID 9570574); CFP (PMID 10909851, 8530058); SLC11A1 (PMID 16597321)
Meningoencephalitis: PLAT (PMID 1430592)
Menkes Kinky Hair Syndrome: ATP7A (PMID 11092760, 11157799, 11350187, 12221109, 12228238); CP (PMID 22243965)
Mental Retardation And Microcephaly With Pontine And Cerebellar Hypoplasia: CASK (OMIM 300749)
Mental Retardation, Autosomal Dominant 1: MBD5 (OMIM 156200)
Mental Retardation, Autosomal Dominant 3: CDH15 (OMIM 612580)
Mental Retardation, Autosomal Dominant 5: SYNGAP1 (OMIM 612621)
Mental Retardation, Autosomal Recessive 1: PRSS12 (OMIM 249500)
